Organism: Homo sapiens
Source: Harmonizome dataset GeneRIF Biological Term Annotations
Set type: biological term
Association: gene-biological term associations from literature-supported statements describing functions of genes
Measurement: association by literature curation

Genes (9):
- DEFA3 (defensin alpha 3)
- SOX9 (SRY-box transcription factor 9)
- MMP3 (matrix metallopeptidase 3)
- LTF (lactotransferrin)
- PTCH1 (patched 1)
- SFN (stratifin)
- TSC2 (TSC complex subunit 2)
- DEFA1 (defensin alpha 1)
- S100A7 (S100 calcium binding protein A7)

Gene list: fibromas
